# Calcium Ion Binding (GO:0005509)

Organism: Homo sapiens
Source: Enrichr library GO Molecular Function 2026
Set type: genes annotated to a Gene Ontology molecular function
Resource: http://www.geneontology.org/

Genes (342):
ACER3, ADAM8, ADAMTS13, ADGRL3, ADGRV1, AGRN, AIF1, AIF1L, ALOX15B, ALPL, AMY1A, AMY1B, AMY1C, AMY2A, ANXA1, ANXA10, ANXA13, ANXA4, ANXA8, AOAH, AOC1, AOC3, APCS, ARSA, ASAH2,
ASPH, ASPN, ASTN2, ATP2A1, ATP2A2, ATP2B2, ATP2C1, BAIAP3, BCL2L10, BNIP2, BRAF, C1R, C2CD5, CABCOCO1, CABP1, CABP2, CABP4, CABP5, CABS1, CABYR, CALB1, CALB2, CALM1, CALM2, CALM3,
CALML3, CALML4, CALML5, CALML6, CALR, CALR3, CALU, CAMKK2, CANT1, CANX, CAPN1, CAPN3, CAPN9, CAPS, CASQ1, CASQ2, CASR, CCDC47, CD320, CDH2, CDH24, CDHR5, CDK5R1, CEMIP2, CETN1,
CETN2, CETN3, CHP1, CHP2, CIB1, CIB2, CIB3, CIB4, CLEC3B, CLEC4A, CLEC4E, CLEC6A, CLGN, CLXN, COLEC11, COMP, CPNE1, CPNE6, CRACR2A, CRNN, CRP, CSN2, DHH, DMP1, DNASE1L2,
DNASE1L3, DNER, DSC1, DSC2, DSC3, DSG1, DSG2, DSG3, DSG4, DSPP, DUOX1, DUOX2, DYSF, EFCAB11, EFCAB9, EFHD1, EFHD2, EML1, ENPP1, ENPP2, ENPP3, ESYT1, ESYT2, ESYT3, F9,
FBLN1, FBLN2, FBN1, FER1L5, FKBP9, FSCB, GALNT3, GCA, GJB2, GLCE, GRIN1, GRM7, GSN, GUCA1A, GUCA1B, GUCA1C, HPCA, HPCAL1, HPCAL4, HPGDS, HRC, HSP90B1, HSPA5, IDS, IHH,
IQGAP1, ITGA5, ITGB1, ITIH1, ITLN1, ITPR1, ITPR2, ITPR3, ITSN1, KCNIP1, KCNIP2, KCNIP3, KCNIP4, LCP1, LETM1, LOXL2, LPL, LRP1, LRP2, LTBP4, MAN1A1, MAN1B1, MAN1C1, MASP1, MCTP1,
MCTP2, MELK, MEX3B, MICU1, MICU2, MICU3, MMP12, MMP13, MYL10, MYL11, MYL2, MYL5, MYL7, MYOF, NAALADL1, NCALD, NCS1, NDUFAB1, NELL2, NOL3, NOTCH4, NRXN1, NUCB1, NUCB2, OC90,
OCM, OCM2, OTOF, OTOL1, PADI1, PADI4, PAM, PCDHA4, PCDHA7, PCDHB6, PCDHB8, PCLO, PCP4, PDCD6, PEF1, PGS1, PITPNM1, PITPNM2, PITPNM3, PKD2, PKD2L1, PLA2G10, PLA2G1B, PLA2G2A, PLA2G2C,
PLA2G2D, PLA2G2E, PLA2G2F, PLA2G4A, PLA2G4B, PLA2G4C, PLA2G4D, PLA2G4E, PLA2G4F, PLA2G5, PLSCR1, PLSCR2, PLSCR3, PLSCR4, PNLIPRP1, PNLIPRP2, PON1, PPP3CA, PPP3CB, PPP3R1, PRF1, PRSS2, PRSS3, PTMA, PVALB,
RAPGEF2, RASGRP1, RASGRP2, RASGRP3, RCN1, RCN2, RCN3, RCVRN, REG4, REPS2, RET, RGN, RHOT1, RPH3A, RUNX1, RYR1, S100A1, S100A10, S100A11, S100A12, S100A13, S100A14, S100A16, S100A2, S100A3,
S100A4, S100A5, S100A6, S100A7, S100A7A, S100A8, S100A9, S100B, S100G, S100P, S100Z, SCGN, SCIN, SCUBE1, SDF4, SELL, SELP, SHH, SLC25A12, SLC25A13, SLC25A23, SLC25A24, SLC8A1, SLC9A1, SLIT1,
SLIT2, SLIT3, SMOC2, SNCA, SNCB, SNTN, SPARC, SPARCL1, SPOCK1, SPOCK2, SPOCK3, SPP1, SRI, SRR, STIM1, STIM2, SYT10, SYT11, SYT5, TCHH, TESC, TGM2, TGM3, THBD, THBS1,
THBS3, THBS4, TKT, TNFAIP6, TNNC1, TPD52, TPM4, TPT1, TRPM2, TRPM4, TRPM5, TTN, TTYH2, TTYH3, TUBB4A, VIL1, VSNL1
